# phagosome acidification

Organism: Homo sapiens
Source: miEAA, miRPathDB GO Biological process mature

microRNAs (3):
- hsa-miR-130a-3p
- hsa-miR-301b-3p
- hsa-miR-4295
